Organism: Homo sapiens
Source: ENCORI (starBase), predicted sites supported by Argonaute CLIP-seq

Targets (305):
PRDX2, VGLL4, THRAP3, ELOVL6, NCKIPSD, SH3PXD2A, TJAP1, C1orf226, DLGAP4, IRF9, USP10, GNAS, CEBPB, MLLT1, NFIC, EZR, ABCC5, AL136295.5, PRLR, UPF1, PPP1CB, GAN, RAP2B, VHL, SETD2,
TFRC, LASP1, ELFN2, SORBS1, PITHD1, STMN1, CCDC97, MAEA, NEMP1, NR1D2, ATN1, COL4A2, THY1, RIT1, MCM8, PPTC7, MAF, MYL9, DIMT1, FKBP9, TOM1L2, POU2F1, DLG1, MAPK1, TOR1A,
PHF6, KDELR2, ABCA2, MXD4, RUNX3, NPTX1, E2F3, ZFPM1, PPP1R2, AC132217.2, HP1BP3, HOXB6, VMP1, SLC7A11, EHD2, TNPO3, PRMT1, SIN3B, MEF2A, MID1IP1, ZFYVE1, MRPL12, EXOC8, EEIG1, MEX3D,
ARHGAP33, TRIOBP, JAM3, JMJD1C, RGMA, PREPL, PAICS, RBM24, RAB7A, HMGCS1, CDH13, SEC16A, WDR6, CLEC17A, RNF7, RYBP, PRKCA, PALM2AKAP2, ANKRD13A, UBE2G2, ZRANB1, TNPO2, STARD7, AGPAT2, FNBP4,
E2F4, TERF2IP, KMT2A, ST3GAL5, GOLPH3, ANKRD11, CAMTA1, PXDC1, LGI3, ACTR1A, LEPROTL1, ZFP36L1, FZD1, SEPTIN2, FGFRL1, DAZAP1, ATP2A2, RRN3, ZFAND3, INSIG1, RAB8A, SUPT16H, UFL1, IL32, RNMT,
HEG1, RAB3B, CAMK2N2, FOXN3, ENSA, DHFR, NAA30, NCAM1, FBXL19, HOXB13, EPHA2, NRP2, HNRNPAB, GPC1, MACROH2A1, KIF5A, SS18L1, PTBP1, DNAJB1, RIMOC1, CHN1, LRIG1, KIF1A, STRADB, GATAD2A,
NOP56, DCBLD1, SNN, TRIB1, PECAM1, MGRN1, RAI14, SELENON, PPM1K, NFE2L1, SLC71A2, GOLM2, HIPK2, INO80D, PDZD2, ZNF140, DDI2, AMFR, OVOL1, LGSN, B4GALT5, ZSWIM4, NUP50, TMBIM6, ARNT,
WDR82, CCNL2, SIPA1L3, MEF2D, ADAR, EFNA3, HMBOX1, HOXB9, DDAH1, PGAM5, CAPZB, WDR48, PISD, MNT, MXD1, ACVR1B, NCOR1, FAM3C, SLC38A1, HOXA1, TNS1, SH3BGRL, SLK, ZNF451, NFAT5,
CD44, WDR5, ARRDC4, FLNC, ZNF805, NMNAT2, CELF1, RBM33, TNPO1, SLC23A2, ADAMTS5, WDFY2, CRKL, MAFK, PTTG1IP, CHST1, CELF2, WDFY1, ZNF626, ADAM15, ELAVL4, ELF2, KLF9, SDF2, IBA57,
DOT1L, CLDN1, GIT2, KCTD12, SCARA3, COXFA4, PSAP, DENND6A, PHETA1, STYX, SMG5, KIAA0319L, DDOST, ATP11A, DICER1, IGFBP3, DYRK2, GLCE, CPEB2, WIPI2, TBC1D16, CDCA4, FLRT2, SIGMAR1, FAM89B,
NSD2, ZNF264, ADCY9, SEMA6A, KMT2D, RPL22, HOXA9, ZHX2, SIN3A, PTDSS1, TNRC6B, IER5, CPLX2, ISCU, WWC2, PDPK1, SSH1, ARMC1, IGF2, DENND5B, WDR37, FBXO31, GSC, ROCK2, DGKA,
MX1, PI4K2A, UBFD1, SV2B, PMP22, PDXK, SH2B3, DLX1, ABL1, RCAN2, CREB3L3, INHBB, SPRED2, CEND1, RAB3D, TECPR2, USP6NL, CCDC68, HUS1, RRP1B, CSNK1E, ZNRD2, HSPA9, HGSNAT, TMED7,
SLC20A2, NFIX, ARHGAP35, PTAR1, OTUD5

microRNA: hsa-miR-210-3p
